Relations of Homo sapiens CTNNBL1 in MSigDB transcription factor motif sets, through Pathway Commons

CTNNBL1 has its expression controlled by CEBPG; ELK1.